Gene list: renal sodium ion absorption
Species: Homo sapiens
Database: Harmonizome dataset GO Biological Process Annotations 2025
Description: A renal system process in which sodium ions are taken up from the collecting ducts and proximal and distal loops of the nephron. In non-mammalian species, absorption may occur in related structures. (Gene Ontology, GO_0070294)
Link: http://amigo.geneontology.org/amigo/term/GO:0070294
Set type: biological process
Association: gene-biological process associations from curated gene annotations
Measurement: association by literature curation

Genes (8):
SLC12A3, STK39, WNK4, KLHL3, OXSR1, CLCNKB, SGK1, MAGED2
